microRNA set: CRB2
Species: Homo sapiens
Database: miEAA, miRTarBase mature

microRNAs (12):
hsa-miR-329-3p, hsa-miR-335-5p, hsa-miR-342-3p, hsa-miR-362-3p, hsa-miR-377-3p, hsa-miR-3941, hsa-miR-4691-5p, hsa-miR-483-3p, hsa-miR-488-5p, hsa-miR-603, hsa-miR-6792-3p, hsa-miR-8485
